autosomal recessive nonsyndromic deafness 4
Xenopus laevis, Alliance of Genome Resources disease annotations

An autosomal recessive nonsyndromic deafness that has material basis in mutation in the SLC26A4 gene on chromosome 7q22.

Identifier: DOID:0110498
Synonyms: autosomal recessive deafness 4; AUTOSOMAL RECESSIVE NONSYNDROMIC HEARING LOSS 4; DFNB4; ENLARGED VESTIBULAR AQUEDUCT SYNDROME; FOXI1-RELATED CONDITION; neurosensory nonsyndromic recessive deafness 4
Parent terms: is a enlarged vestibular aqueduct; is a autosomal recessive nonsyndromic deafness
Evidence codes: IEA electronic annotation

Associated genes (10):
- foxi1.L (forkhead box I1 L homeolog): implicated via orthology, IEA based on FOXI1 (Hsa)
- foxi1.S (forkhead box I1 S homeolog): implicated via orthology, IEA based on FOXI1 (Hsa)
- kcnj10.L (potassium inwardly rectifying channel subfamily J member 10 L homeolog): implicated via orthology, IEA based on KCNJ10 (Hsa)
- kcnj10.S (potassium inwardly rectifying channel subfamily J member 10 S homeolog): implicated via orthology, IEA based on KCNJ10 (Hsa)
- slc26a4.2.L (solute carrier family 26 member 4 gene 2 L homeolog): implicated via orthology, IEA based on SLC26A4 (Hsa)
- slc26a4.2.S (solute carrier family 26 member 4 gene 2 S homeolog): implicated via orthology, IEA based on SLC26A4 (Hsa)
- slc26a4.3.L (solute carrier family 26 member 4 gene 3 L homeolog): implicated via orthology, IEA based on SLC26A4 (Hsa)
- slc26a4.3.S (solute carrier family 26 member 4 gene 3 S homeolog): implicated via orthology, IEA based on SLC26A4 (Hsa)
- slc26a4.L (solute carrier family 26 member 4 gene 1 L homeolog): implicated via orthology, IEA based on SLC26A4 (Hsa)
- slc26a4.S (solute carrier family 26 member 4 gene 1 S homeolog): implicated via orthology, IEA based on SLC26A4 (Hsa)
